# Ganglioside GM1 (d18:0/24:1(15Z))

Organism: Homo sapiens
Source: Harmonizome dataset HMDB Metabolites of Enzymes
Set type: metabolite
Association: protein-metabolite associations by manual literature curation
Measurement: association by literature curation

Genes (43):
B3GALT4 B3GALT5 B3GNT5 CD1A CD1B CD1C CD1D CD1E CPTP GBA2 GBGT1 GLTP GLTPD2 GM2A GPAA1 LBP NEU3 NPC2 PIGA PIGB PIGC PIGF PIGG PIGH PIGK
PIGL PIGM PIGN PIGO PIGP PIGQ PIGS PIGT PIGU PIGV PIGW PIGX PIGY PIGZ PLEKHA8 PLEKHA8P1 ST3GAL5 ST8SIA1

Link: http://www.hmdb.ca/metabolites/HMDB11886
